Organism: Homo sapiens
Source: ChEA3 tissue library, colon
Content: genes co-expressed with the factor in samples of this tissue

Co-expressed genes (300):
LRRC57, ODAPH, AC109486.1, GRAMD4P3, METTL21A, GEMIN6, CTD-2521M24.4, AC073065.3, TRIM72, ZNF70, ZNF793, AL136097.1, RIMS2, ZNF556, ASTN2, CFAP97D1, CA5A, ZNF665, TARM1, TAF8, IGHVII-44-3, ZBTB8A, XPNPEP3, AL354828.1, RP11-307A17.2,
RP11-153I24.5, AC004813.1, WDR31, ZBTB8B, RP11-124D2.7, C15orf40, STAC2, KCNJ6, ZNF426, AS3MT, GABPB2, CRX, AC017081.1, AC017081.3, ZNF713, ZNF66, MYLK3, ZNF157, ZNF766, SLC35E3, LAMB4, ZNF850, ZNF347, AF111168.1, ZNF554,
MTO1, SLC36A2, TMEM192, ZNF431, AC110926.4, PCSK5, TSPAN10, ZNF506, RP11-208P4.1, PRSS27, RP11-536C10.3, IGHVII-30-43, CDHR4, SAG, C5AR2, ZNF26, ADAMTSL3, ZNF490, ZBTB25, ABCA13, RP4-701O16.5, YIPF4, LCA5L, SHISA9, AC005176.2,
RPS6KA5, RP11-570L14.1, MROH7, ZNF585B, WDPCP, AGO3, RILPL2, P2RX5-TAX1BP3, CACNG8, NKAP, HAP1, TMEM212, GMEB1, DNTTIP2, E2F3P2, PRXL2C, RNF115, AC010412.1, AC022405.1, ZNF843, HELB, PGBD4, FAM221A, CTC-539A10.7, CFAP54,
KPNA5, FBXL18, IAPP, ZNF8, CYP3A43, BORCS8, KIAA1328, RP11-586D19.1, ZNF383, RP11-77H9.1, CNKSR3, PACRGL, LDHBP1, PSPN, RP11-47I22.4, IRGQ, ATXN3, MORN3, DNAAF1, RP11-566K19.12, MAB21L3, DMC1, DIRAS2, CFAP74, BTBD19,
REXO1L1P, NPFFR1, PCDH11Y, ZNF674, ZCCHC8, SCD5, ZNF169, TMEM45A, MAP1LC3C, SFT2D2, AC111200.2, ZNF791, CYP4F8, PCDHGA6, TRUB2, AP1M1, CTC-281F24.3, FUT8, SCAI, CHRNB4, DNAJC5B, ASB3, CEACAM22P, GUSBP5, ARL10,
ARIH2OS, RP11-624J6.2, HNRNPA1P40, BNIP3P37, BOLL, AC009060.1, PCDHA9, FEM1A, TTC7B, PDE12, PRR19, USP8, LRRD1, AC073333.1, FTO, MLANA, HYPK, AC079753.4, RBM22P2, CHRNA7, ZNF726, ZNF283, ACBD7, ORAI2, C2orf81,
MIR9-1HG, DENND2C, ZNF101, NEDD4, NRDE2, HERC2P8, FLG2, CCDC122, ZNF382, ZSCAN30, FAM153CP, ZNF527, GOLGA6L22, ELMOD1, ODF2L, SPMIP5, FAM227A, LYRM4, IDO2, ANKLE2, RILPL1, MTND2P12, TRIM73, ZNF891, MED17,
ZNF788P, USP33, CA14, HERC2P5, SLC29A4, AC008565.1, PSMD9, SYT5, LRCH3, ZNF430, CYSLTR1, DNAL1, NIFKP4, ZNF724, RAD51D, CNR2, GRK4, XKR4, FAM228B, SKA1, ZNF567, FAM74A4, CACNA1A, SEPTIN7P2, CATSPERG,
POLN, PNPT1, TBC1D8B, HTN3, ZNF716, GPR82, TRIM41, SLC27A5, ELOCP33, PRND, MYT1L, RP11-331G2.6, KLK2, MTFMT, GPR157, ZNF714, ST3GAL2, RP11-231P20.2, RP11-15G8.1, HEMK1, ZNF445, FBXW10, CFAP92, PGM5P2, NWD1,
RP11-58E21.1, RNF222, SLC4A8, FBXO27, RNFT2, ZNF483, RP11-814E24.1, CCDC158, KLF2P4, GATD1, AC074019.2, ATCAY, KYNU, MORC4, ZKSCAN3, IMPG2, RPS6P20, TMEM116, ATP1B4, TMEM145, ZNF90, SVOP, HHLA1, ZNF677, RIPPLY3,
RP5-859M6.1, CSPG4P12, CORIN, INTU, CYP1A2, OPA3, ATP6V0A2, ZNF876P, WTIP, CLN5, CCNB3P1, RP1L1, ZNF562, TCF23, AFMID, NME7, LRRC36, ORC4, C4orf36, SLC26A8, HERC4, BLOC1S6, ADGRD2, RAB21, AACS

Transcription factor: TPRX1 (tetrapeptide repeat homeobox 1)
